microRNA set: CACAGGA
Species: Rattus norvegicus
Database: miEAA, miRBase Seed family mature

microRNAs (1):
rno-miR-3557-3p
